Organism: Rattus norvegicus
Source: Rat Genome Database Pathway Ontology annotations
Evidence codes: IDA direct assay; ISO sequence orthology; ISS sequence or structural similarity; TAS traceable author statement

Genes annotated directly (20):
- Agrp (agouti related neuropeptide): TAS PMID:10875247; ISO PMID:15189116
- Asip (agouti signaling protein): ISO PMID:15189116
- Atrn (attractin): ISO PMID:20654690
- Atrnl1 (attractin like 1): ISO PMID:20654690
- Cpe (carboxypeptidase E): ISS PMID:11874690
- Gnas (GNAS complex locus): ISO from SMPDB; ISO PMID:20852827
- Mc1r (melanocortin 1 receptor): ISO PMID:20852827
- Mc2r (melanocortin 2 receptor): ISO from SMPDB; ISO PMID:20852827
- Mc3r (melanocortin 3 receptor): IDA PMID:8415620; ISO PMID:20852827
- Mc4r (melanocortin 4 receptor): TAS PMID:11963824; ISO PMID:20852827
- Mc5r (melanocortin 5 receptor): ISO PMID:20852827; ISO PMID:9512481
- Mgrn1 (mahogunin ring finger 1): ISO PMID:20654690
- Mrap (melanocortin 2 receptor accessory protein): ISO PMID:20654690
- Mrap2 (melanocortin 2 receptor accessory protein 2): ISO PMID:20654690
- Pam (peptidylglycine alpha-amidating monooxygenase): ISO PMID:11874690
- Pcsk1 (proprotein convertase subtilisin/kexin type 1): ISO PMID:15189116; ISS PMID:11874690
- Pcsk2 (proprotein convertase subtilisin/kexin type 2): ISO PMID:11874690
- Pomc (proopiomelanocortin): ISO from SMPDB; ISO PMID:15189116; ISS PMID:11874690
- Sdc1 (syndecan 1): ISO PMID:15189116
- Sdc3 (syndecan 3): ISO PMID:15189116

Genes annotated directly: ISO from SMPDB (4):
- Adcy2 (adenylate cyclase 2)
- Gnb1 (G protein subunit beta 1)
- Gng12 (G protein subunit gamma 12)
- Prkacb (protein kinase cAMP-activated catalytic subunit beta)

Pathway: melanocortin system pathway
The melanocortin dependent system is involved in a diverse number of pathways such as pigmentation, steroidogenesis, sexual function, energy homeostasis. Its implication in energy homeostasis is of particular interest as alterations of this system have been associated with obesity.
Identifier: PW:0000365
Parent terms: is a peptide and protein hormone signaling pathway; part of energy homeostasis pathway
Child terms with annotated genes: altered melanocortin system pathway (5)
